dsRNA transport (GO:0033227)
Drosophila melanogaster, FlyEnrichr library GO Biological Process 2018

Set type: genes annotated to a Gene Ontology biological process

Genes (26):
Trs20, Sap-r, egh, Bet3, Dcr-1, AP-2mu, Pi3K59F, ninaC, CG8773, Chc, CG8671, Cog2, Dcr-2, Arl1, Gmer, AGO2, HUWE1, Vha16-1, Cog3, lt, Rab7, CG4572, Srp72, RASSF8, VhaSFD,
CG5382
